microRNA set: transferrin transport (GO:0033572)
Species: Mus musculus
Database: miEAA, GO Annotations indirect mature

microRNAs (36):
- mmu-miR-10a-5p
- mmu-miR-425-5p
- mmu-miR-3082-3p
- mmu-miR-297a-5p
- mmu-miR-546
- mmu-miR-706
- mmu-miR-380-5p
- mmu-miR-339-5p
- mmu-miR-1946b
- mmu-miR-340-5p
- mmu-miR-149-5p
- mmu-miR-1946a
- mmu-miR-694
- mmu-miR-876-5p
- mmu-miR-1199-5p
- mmu-miR-3069-5p
- mmu-miR-3089-5p
- mmu-miR-34c-5p
- mmu-miR-1195
- mmu-miR-449a-5p
- mmu-miR-363-5p
- mmu-miR-301b-3p
- mmu-miR-10b-5p
- mmu-miR-122-5p
- mmu-let-7b-5p
- mmu-miR-374b-5p
- mmu-miR-34b-5p
- mmu-miR-298-5p
- mmu-miR-449c-5p
- mmu-miR-34a-5p
- mmu-miR-877-5p
- mmu-miR-153-3p
- mmu-miR-124-3p
- mmu-miR-24-3p
- mmu-miR-449b
- mmu-miR-19b-3p
